Gene set: MBD1 human tf ARCHS4 coexpression
Species: Homo sapiens
Database: Enrichr library ARCHS4 TFs Coexp
Set type: genes whose expression correlates most with the named gene across public RNA-seq samples
Resource: http://amp.pharm.mssm.edu/archs4

Genes (299):
NOP9, UBALD1, SIPA1, AKT1, LDB1, KCNAB2, MAN2B1, ADCY7, PRR12, NDOR1, CPSF7, ARHGDIA, RNF31, PPAN-P2RY11, DBNL, DIAPH1, MYO9B, TRAPPC10, SF1, CDC37, TBC1D9B, DGKZ, ZNF316, AKAP8L, SBNO2,
PRPF8, MTA2, TNIP1, KLF13, HNRNPUL2-BSCL2, SUN2, CIC, AC093162.5, SENP3, ACIN1, DHX38, PFKL, AKAP17A, TRABD, ATXN2L, NUP210, MAP7D1, ATP13A1, WDR6, SUPT6H, OGFR, RAVER1, LRP10, DOT1L, FAM53B,
CTDSP2, SCAF1, MBD6, SH3BP5L, ARHGAP30, SEPTIN9, RAPGEF1, ZNF598, MGAT1, ZBTB7B, TRAPPC14, ADD1, DPP7, TEPSIN, WDTC1, ARHGEF1, STRN4, MCM3AP, JADE2, CSNK1G2, PPP6R2, RUSF1, FLII, ZNF276, TMC6,
GNAI2, GBF1, CLASRP, STK40, MINK1, SETD1A, MKNK2, STK11, TYK2, ZYX, LEMD2, RHOT2, AP1B1, ISY1-RAB43, VASP, TSC22D4, NEURL4, KLF16, ZC3H7B, MEF2D, HDAC10, ATG2A, CARMIL2, WASH5P, LENG8,
STAT6, ANKRD52, ARHGAP4, PPP1R12C, SREBF2, STIM1, MAPKAPK2, MYO1G, HLA-A, SUPT5H, EHBP1L1, SRRT, MAN2C1, MAP3K11, PRRC2A, USP20, RAB35, BRD2, MSN, DCAF15, PKD1P1, KHNYN, USP19, U2AF2, CRTC2,
NLRC5, ANAPC2, EML3, HNRNPL, RALGDS, WDR81, MLLT6, KDM5C, FZR1, TAF1C, SYVN1, RELA, NBEAL2, SART1, PTK2B, ASXL1, NUCB1, NOP53, ATXN1L, CHD3, SH3BP1, MAPK8IP3, LMF2, TAP2, DDX39B,
TGFB1, PITPNM1, PRMT2IP, SRCAP, ZDHHC5, AKNA, DNM2, MED15, TICAM1, ANXA6, WIPF1, DUS1L, KMT2B, ZMIZ2, SETD1B, MAN2A2, TRIM25, BAZ2A, HNRNPUL1, HTT, KMT2D, UBTF, PPM1M, PIM3, RASAL3,
CHERP, CLCN7, SYMPK, SRRM2, TMEM259, ZNF865, FMNL1, MAP3K3, PBXIP1, PPP1R9B, UPF1, PSD4, CHMP4B, MED12, RP11-958N24.1, TRAF3, APH1A, SIN3B, PNPLA6, LRCH4, EFHD2, PIEZO1, TCIRG1, FUS, REXO1,
ELL, SBF1, RNF40, TBC1D2B, PLEKHM2, SDF4, KDM6B, PACS1, SGSM3, ABCA7, ZNF646, POLG, PPP1R18, CCDC88B, POM121, NFKB2, ZNF592, CTDP1, TUBGCP6, INO80E, ZSWIM8, ARAP1, USF2, RFTN1, DOCK2,
RNPEPL1, PTPN6, CNOT3, CXXC1, ARFGAP1, MOGS, NELFB, GRK2, SZRD1, AP5Z1, CTDSP1, ZZEF1, ATXN7L3, IMPDH1, CMTR1, DEF6, XAB2, PBX2, EHD1, ARHGAP45, WASH2P, MED25, ERF, ANXA11, SEC24C,
INPPL1, RASA3, TLE5, PTBP1, PKN1, ARHGAP27, TMEM94, CORO7, EDC4, TNFRSF14, TLN1, ARHGEF18, MYH9, SMG5, MICAL1, CUL9, FBRS, GRK6, SEC16A, GAK, GMIP, PCNX3, KDM2A, GNB2, ENGASE,
PIK3CD, ATP2A3, WDR1, SMCR8, CCAR2, HLA-B, CYTH1, RPTOR, SNRNP70, CSNK1D, ARHGEF2, DENND4B, CHTF8, TAOK2, TMC8, RPS6KA1, INTS1, CYBC1, PRKCSH, CPSF1, MCL1, GGA3, SKIC2, CSK
